Gene list: PMC4770209-supp Gkv1120 nar-02024-f-2015-File003.xlsx-Down regulated-Gene Symbol
Species: Homo sapiens
Database: Enrichr library Rummagene signatures
Study: PMC4770209
Set type: gene sets mined from supplementary tables of open-access papers
Resource: https://rummagene.com/

Labelled down (275):
ACKR3, ADAMTS6, ADO, AEN, AGBL3, AGGF1, AKAP17A, AKAP17BP, ALKBH4, ALS2, AMIGO2, ANKRD13C, ANKRD50, AP5M1, ARID4A, ARID4B, ARMCX5, ASPHD2, ASTE1, ATOH8, AXIN2, BAG5, BCL10, BICD1, BMP4,
BRIX1, BTG3, BTNL9, CARS2, CAV2, CAVIN2, CBX3, CCDC51, CCNJ, CCNJL, CDC25A, CDK5R1, CFLAR, CHD1L, CHIC1, COIL, CYP39A1, DACT1, DBR1, DCLRE1B, DDX20, DENND5B, DIDO1, DMRT3, E2F8,
EIF3B, ELL2, EMX2, F3, FAM110C, FASTKD3, FASTKD5, FBXO4, FGF2, FJX1, FOSL1, FOXA2, FOXF2, FOXG1, FRMD4B, FST, G2E3, GATA3, GBP1, GBP2, GBP3, GDF15, GJB3, GJC1, GNAS,
GPATCH2, GPR87, HERC4, HEY1, HMGA2, HMX2, HOXA1, HOXA10, HOXA11, HOXA13, HOXA3, HOXB2, HOXC9, HOXD11, HOXD8, HS3ST3A1, HSPA14, HSPA1L, IFIT1, IFIT1B, ING2, INTS6, IRF2BPL, IRX3, IRX4,
JADE1, JMJD6, KBTBD4, KBTBD7, KCMF1, KCNA1, KCNJ8, KIAA0232, KLHL9, LIF, LIG4, LIN28B, LINS1, LONRF1, LRRC4C, LRRC8B, LTV1, MAB21L1, MAF, MAGEE1, MANEA, MB21D2, MCPH1, MED18, METTL18,
METTL21A, MGAT4A, MID1IP1, MIER3, MSL1, MSX1, MTF2, MTFR2, MYCN, MYT1L, NAA30, NABP1, NACC2, NAP1L5, NAPEPLD, NFYA, NKIRAS1, NLRP3, NUFIP1, NUP153, NXT1, OBI1, PAPOLG, PCDH8, PDGFC,
PHF13, PHF20, PHF23, PHLDB2, PIF1, PITX2, PLK2, PLK4, POGK, PPP4R3B, PPRC1, PRDM1, PRP4K, PRRG4, PTHLH, PTPRR, PTRH2, PTX3, QTRT2, RANBP6, RBM12B, RBM26, RBMX, RFXAP, RGS20,
RGS4, RGS7, RIN2, RNF145, RRS1, RTN4IP1, SALL1, SAV1, SCAF8, SERTAD3, SERTAD4, SETMAR, SHOX2, SIAH1, SIX1, SIX4, SKIDA1, SLC16A6, SLC1A3, SLC35G1, SLC61A1, SMAD1, SMARCC2, SMC4, SNRNP35,
SOCS2, SOCS5, SOX17, SOX2, SP8, SPATA2, SPOPL, SPRTN, SREK1IP1, SRSF1, ST6GALNAC5, STAU2, STK17B, SYBU, SYDE2, TADA1, TBX5, TENT5A, TERF2, TET1, TIGAR, TLR3, TLR4, TMEM100, TMEM68,
TNFRSF11B, TNRC6A, TRAPPC13, TRIM11, TRIM32, TRMT5, TUBD1, TUSC1, TYW2, URB2, UROD, UTP15, WT1, XPNPEP3, YOD1, YTHDF2, ZBED5, ZBTB18, ZBTB24, ZBTB26, ZBTB47, ZC3HAV1L, ZCCHC2, ZFP37, ZFP69,
ZNF117, ZNF22, ZNF239, ZNF260, ZNF281, ZNF329, ZNF365, ZNF420, ZNF490, ZNF566, ZNF595, ZNF597, ZNF689, ZNF708, ZNF716, ZNF718, ZNF726, ZNF728, ZNF732, ZNF880, ZNF90, ZNFX1, ZSCAN20, ZXDA, ZXDB
